Organism: Homo sapiens
Source: Harmonizome dataset Rummagene Transcription Factor Associations 2026
Set type: transcription factor
Association: gene-transcription factor associations from automated text-mining of biomedical literature
Measurement: association by text-mining

Genes (34):
- PHGDH (phosphoglycerate dehydrogenase)
- TVP23A (trans-golgi network vesicle protein 23 homolog A)
- SGTB (small glutamine rich tetratricopeptide repeat co-chaperone beta)
- KLHL34 (kelch like family member 34)
- DNAJC6 (DnaJ heat shock protein family (Hsp40) member C6)
- IL10RA (interleukin 10 receptor subunit alpha)
- CDIN1 (CDAN1 interacting nuclease 1)
- VAV3 (vav guanine nucleotide exchange factor 3)
- NPY2R (neuropeptide Y receptor Y2)
- CHN2 (chimerin 2)
- VPS37D (VPS37D subunit of ESCRT-I)
- CLHC1 (clathrin heavy chain linker domain containing 1)
- LAPTM4A (lysosomal protein transmembrane 4 alpha)
- SAXO5 (stabilizer of axonemal microtubules 5)
- LPCAT2 (lysophosphatidylcholine acyltransferase 2)
- SLC24A2 (solute carrier family 24 member 2)
- MRPS18C (mitochondrial ribosomal protein S18C)
- P2RY8 (P2Y receptor family member 8)
- MEIKIN (meiotic kinetochore factor)
- CA4 (carbonic anhydrase 4)
- SHISA5 (shisa family member 5)
- RNF138 (ring finger protein 138)
- IL7R (interleukin 7 receptor)
- EXOC5 (exocyst complex component 5)
- UNC13C (unc-13 homolog C)
- GALNT2 (polypeptide N-acetylgalactosaminyltransferase 2)
- ASB5 (ankyrin repeat and SOCS box containing 5)
- F13A1 (coagulation factor XIII A chain)
- EIF3J (eukaryotic translation initiation factor 3 subunit J)
- PCMTD1 (protein-L-isoaspartate (D-aspartate) O-methyltransferase domain containing 1)
- PDIA2 (protein disulfide isomerase family A member 2)
- PTGER4 (prostaglandin E receptor 4)
- TMEM63A (transmembrane protein 63A)
- NLN (neurolysin)

Set: PMC12754469-ab-25-0159-Supplementary-1.pdf-30-SNAPC5_SNAPC5
Study: PMC12754469
